Organism: Homo sapiens
Source: Enrichr library Rare Diseases AutoRIF ARCHS4 Predictions
Set type: genes associated with a disease
Resource: https://amp.pharm.mssm.edu/geneshot/

Genes (200):
CCAR2, FAM168B, CANX, STRN4, UBR4, RAPGEF1, PPP6R1, CMTR1, NSD1, HIRA, ZDHHC5, INPPL1, DVL3, SCAF1, POLR2A, DYNC1H1, ZFP91, SZRD1, KDM5C, CHD4, BAG6, SENP3, TMEM63B, PRKDC, NCAPD2,
NEMP1, SEPTIN9, UPF1, TRIP12, NUMA1, HEATR1, PLEKHM2, BAZ2A, USP19, KDM3B, MOGS, CARM1, EEF2, AP3D1, SBF1, AFF4, HNRNPU, MPRIP, TRAF7, CIC, UBQLN1, PHRF1, ANAPC2, ABCC1, REXO1,
EIF3A, BRD2, ARHGAP35, UBA1, SP1, EP400, SFPQ, YBX1, DNM2, SUPT5H, SRRM2, HNRNPUL2, VARS1, MINK1, SRCAP, NCOR2, ATP13A3, SF1, SREBF2, IPO7, LONP1, SEC16A, PIP5K1A, PTBP1, CNOT1,
PRPF19, TRAPPC10, MCM3AP, PTPN23, FLNA, INCENP, ATN1, DHX38, CLTC, RAD23B, HNRNPL, POM121, CNOT3, ILF3, GANAB, KHSRP, LARP1, RALGAPB, PLCB3, GTF3C1, ETF1, CKAP5, CPSF7, RPTOR, TTYH3,
FUS, DIDO1, ARHGEF2, GCN1, SBNO2, LMNB2, SLC7A1, FSCN1, PRR12, SEC61A1, NUP205, SRRT, RAB35, ACLY, SLC4A2, PRRC2A, RCC2, RANGAP1, CAD, ARHGEF11, TRIM28, MYBBP1A, LRRC59, U2AF2, ANKRD52,
BLTP2, CDC42BPB, POLE, SMARCD1, HERC2, UBE3C, HCFC1, SMG5, ZC3H7B, B4GALT5, ATXN2L, AP2B1, PRRC2B, NUP98, DDX42, TAF15, TNPO2, HMGXB3, SUPT6H, ATXN7L3, CHERP, MYH9, PKD1P1, FUBP3, EIF4G1,
PTPN11, SKI, KPNB1, SMC1A, DAZAP1, MAFG, ABL1, GNB1, NSD2, NACC1, MYO9B, TASOR2, SMPD4, HNRNPUL1, HYOU1, TCF20, EIF3B, TAOK2, DHX9, INTS1, KMT2D, DOT1L, NOP9, CIT, SETD1A,
RAVER1, HDLBP, UBTF, DHX37, NCAPG2, TRIO, KIFC1, PCNX3, RAI1, FBXL19, SSRP1, UGGT1, SNRNP200, GATAD2A, HUWE1, UBP1, SYMPK, NUP153, TRRAP, HTT, ACIN1, PRPF8, PPRC1, LMNB1, CAPRIN1

Gene list: Pancreatic islet cell tumors
